Gene set: membrane-bounded organelle (part 2 of 2)
Species: Homo sapiens
Database: Harmonizome dataset COMPARTMENTS Experimental Protein Localization Evidence Scores
Description: Organized structure of distinctive morphology and function, bounded by a single or double lipid bilayer membrane. Includes the nucleus, mitochondria, plastids, vacuoles, and vesicles. Excludes the plasma membrane. (Gene Ontology, GO_0043227)
Set type: cellular component
Association: protein-cellular component associations by integrating evidence from experimental studies
Measurement: association by data aggregation

Genes, continued:
NTAN1, INPP5J, MSANTD2, VPS37C, VPS37A, HOMEZ, CASK, ADAM22, CBR3, ANXA1, ANXA5, MEST, CPT2, PFAS, PMS1, PMS2, OSER1, SLC19A2, MED12L, NXF1, PGM3, CDC20, TAS2R42, KCTD6, PXN,
ZC3HAV1L, UPF3A, MMP15, MMACHC, TSC1, CPOX, ALG14, RIOK3, RIOK1, IL32, IL33, HMBOX1, COX14, ERAP1, DDX52, DDX50, DDX51, DDX55, GATB, DNAH6, DNAH5, HSD17B10, FAAP100, C17orf75, GNB5,
CKAP2L, GTF2A1, IL18BP, RPE, CSTF3, BPTF, SOX30, CLNK, CDC14B, CDC14A, SS18L2, UCHL1, UCHL3, ZNF404, ZNF407, PRELID1, FAM171B, PPP6R3, FLNB, SETD1A, SETD1B, SIAE, LRMDA, HNRNPH3, DPH6,
DCAF13, DCAF10, PAPSS1, TXN, TRMT10C, SLC35E1, UROS, RPRD2, KLHL20, KLHL23, POLI, CHRDL2, C2CD2L, SGMS1, PRC1, ZNF641, AFG2B, ZNF394, ZNF397, POPDC3, SPIN4, SPIN3, IFT57, DDAH1, CRELD1,
JAM3, GALNT6, KIF17, KIF11, NLRP2, PSEN2, WDR26, WDR25, KIF1B, CRYBG2, LOXL2, LAS1L, SLC25A22, SLC25A26, SLC25A24, SLC25A25, COPB1, COPB2, POGLUT3, ABHD18, PSTPIP2, POFUT1, SNX16, SNX15, SNX19,
ICAM5, R3HCC1, CTDSPL, SMTN, TMEM87B, ZNF619, MAP4K1, MAP4K3, NRG2, PSAT1, SLFN5, RBM15B, MSRB1, NXN, OTX1, ZFC3H1, STAG2, STAG1, STN1, EEF1B2, BRAP, LCA5L, NELFB, IRX1, CLEC2D,
IQSEC1, GPRASP2, XPO1, XPO6, XPOT, SPARC, DBNDD2, NFRKB, BMERB1, OPHN1, SLIT2, QTRT2, TBL2, PDE8B, DBT, ASTE1, MED1, MED4, CCDC90B, TCF4, TCF3, PPP5C, MDN1, AMPD3, UTP18,
TET1, RUSF1, TEDC2, TMEM52B, PRDX6, PRDX5, PRDX4, PITX1, AXIN1, CSTB, CD38, ZFR, R3HDM1, ACADS, SEC16A, ACADL, SUCO, NFE2, ZC2HC1C, FAM199X, ADAMTS10, DEF8, ALDH1A3, CD22, EYA3,
MAFK, GPRC5B, KMT5C, SMC4, OGFOD3, ZNF480, ZNF484, ZNF487, TRAF1, TRAF3, TRAF6, ESD, METTL16, METTL14, NPR2, TMEM184B, TMEM184C, POLR1B, POLR1C, POLR1D, POLE2, HOXB9, HOXB6, DYRK2, NR2F1,
ELL3, ELL2, DCTPP1, DHRS7, DHRS4, DHRS1, NABP2, OSBPL11, CFAP68, EN1, ENG, FBRS, SET, SUGP2, COL25A1, ELMOD3, FEM1B, METTL21A, PFKFB2, PPP4R1, TMED10, LTBR, MAP3K9, MAP3K2, MAP3K3,
MAP3K7, MAP3K4, SMCO4, SETD9, SETD6, PSRC1, ABRACL, WAC, WAS, GALK2, FARSB, STRN, NTMT1, SECISBP2, CCDC83, CCDC86, ZNF567, ZNF566, FAM161B, STYXL1, TOP2B, TOP2A, FGF5, FGF3, FGF2,
CMSS1, OLFML2A, SDC4, SGCG, SGCB, SNRNP70, XYLB, DGKZ, IDH3G, DGKH, DGKI, DGKD, DGKE, ZNF169, TXNDC15, TXNDC16, ZNF160, IQCB1, LHX1, VEGFA, RHEB, COL2A1, ARID5A, AARS2, MEAK7,
EXOC3, EXOC7, ANK2, CENPF, SSH1, CENPV, CENPT, MIF4GD, TRIB2, TRIB3, DHX30, DHX34, DHX37, CABIN1, ZNF768, ZNF766, EZH1, EZH2, BOLA1, NDUFB5, NDUFB4, STAP1, ANKRD45, ANKRD44, PHB1,
KANSL3, KANSL1, SENP7, RBM39, MDFI, CARD19, ZNF30, ITPRIPL2, UPP2, CYBRD1, SPAG1, POFUT4, POFUT3, GAD1, MTHFD2L, DNHD1, DSCAM, SPRING1, C12orf43, NOPCHAP1, IL18R1, CFAP58, MANF, PRDM1, NPDC1,
HIC1, RXRA, ABCA7, NBEAL1, ZNF263, TSNAX, FTSJ3, DERL1, DERL2, TIMM29, FBN2, ZBTB26, MIR3124, GMPPA, RAD50, ILRUN, RNF38, INTS1, MYL5, XTBD1, NCEH1, MPP3, MPP7, PALS1, MPP4,
SPTB, PPRC1, FNDC3A, FNDC3B, VPS50, STK33, PHF5A, DNAAF5, CLEC16A, PLXNA1, PBDC1, MAP2K3, MAP2K6, MAP2K5, BORA, CSNK2A1, KDM5A, DEMA1, IFT122, ETV3, ETV7, ETV6, IKZF5, WIZ, CACYBP,
BRPF3, LUZP6, SPR, SPN, SP4, ATP2A1, FBXL17, FAM169A, SDK2, THSD4, RETREG3, ZC3H15, MTCL1, PRELID2, BEGAIN, XPA, ATG4C, ATG4A, HMG20A, DPYSL2, CFLAR, RSPH1, LARP4B, DENND4C, RAC1,
GARIN1A, CLCN7, DNAJA2, DNAJA3, UTRN, CYREN, MRPL23, MRPL22, RNF130, RAPH1, RNF138, TSHZ3, GID8, MYO1D, MYO1C, ANAPC13, BCR, CTPS2, CEP57, NEMF, LGALS1, NMB, TRNT1, MYO10, LPGAT1,
ILKAP, TAX1BP1, ZFAND6, ZFAND5, ZFAND3, LGTN, SLC39A10, SLC39A14, EIF1AD, SMAD4, EVI5, MICAL2, BMP6, MTURN, TERF2, RASSF8, RASSF4, CHD3, CHD2, CHD4, TTC5, TTC4, TTC3, CAPG, MPG,
PRDM10, RMI1, CORO6, REPIN1, IL6ST, SBF2, LMBRD2, PSTK, PHPT1, NOVA1, CFAP263, PPP1R7, PPP1R2, ACAT2, TPCN2, CMTR2, ERC1, CDK19, SLC37A4, CDK12, CDK17, BFSP1, FAM216A, MMP24, B3GNT5,
TSFM, DAAM2, YIF1A, MRPS34, TBC1D5, FAXC, CSKMT, PTK6, PRKAA1, ITGB3BP, ATG16L2, DDX23, ZNF155, MTNAP1, NCBP3, TIMM8A, INSYN1, CCDC32, LBX2, GNAL, GET3, FST, METTL25B, GPRIN1, MSI1,
C1D, C1R, COQ3, TPX2, GPR107, SMDT1, RNF8, RNF7, RNF5, LRRC63, SIRAL2, ARRDC1-AS1, RAPGEFL1, KHDRBS2, CBY2, HIPK1, LEMD2, LARP1, LARP4, LARP7, CDKN1B, CDKN1A, SLC35B4, PELP1, S100A3,
S100A2, LONRF3, SINHCAF, ANKRD11, ADAT1, URB2, SEC24C, SEC24B, COPZ1, RUVBL2, NUDCD1, GMNN, ZNF341, ZNF346, NUDT13, NUDT18, NUDT19, STX8, IFI6, STX3, STX2, STX5, STX6, RPS3A, PHYKPL,
GNPTG, TBC1D22A, TMEM143, KIF2B, ENSA, KIF24, KIF23, KIF22, TASOR, TASOR2, CCDC38, CCDC34, PDZK1, GTPBP3, TIPIN, PLK1, C8orf74, POLQ, PCGF1, PCGF3, MAGED2, ATP8B2, STC1, ZBTB38, ZBTB33,
ZBTB37, SMC1A, TRIM41, NRDC, NES, AURKAIP1, PFDN1, PFDN2, DDOST, MON2, HMGN5, HMGN2, EFTUD2, ERLIN1, ACT, CPSF7, TTLL4, TTLL9, HYCC2, NOA1, CCNE1, GCC2, PSME3IP1, MCC, FERMT1,
ZNF354A, DNAJB11, SAXO6, MDM2, SGO1, BMAL2, CD68, NOC4L, PKN2, CSNK1D, EHBP1L1, ADAMTS20, GLIS3, USP13, SMIM7, UQCC5, SMIM8, SREBF2, SREBF1, OXCT1, ZNF320, MTA3, SLC28A3, GPR183, DIMT1,
POLR3GL, PARP10, PARP11, ZNF451, WSB1, MOGAT3, RPS6KA4, RPS6KA5, GANAB, SPNS1, ACTL7A, HEXD, CA13, RAB23, RAB26, UBA7, CD74, PPP2R3A, NQO2, ARRDC2, KIAA0930, RABGAP1L, ELK3, ELK1, ELK4,
TRAF3IP2, C1orf21, TMEM214, COX10, UQCC6, FBXW4, FBXW7, YKT6, RHPN2, TUB, TOR1A, TOR1B, CHCHD1, CANT1, INIP, PNKP, TDRKH, PNKD, KAT5, KAT7, RPUSD1, ZNF613, ZNF614, SLC3A2, TRMO,
RDH14, C2orf80, ASPRV1, NALCN, ZSCAN25, TDRD5, WDR55, WDR54, MBTPS2, MACIR, MFSD6, USP54, USP53, ASCC3, ZNF518B, TGFBRAP1, B3GALNT2, TACC1, TACC2, JDP2, ZNF557, ZNF551, ADRM1, RPL26L1, RPL34,
ATF5, ATF4, ATF3, PLPP2, GPI, PPWD1, MDFIC, STK4, SNRNP25, ANKS6, SENP8, SENP6, SENP2, SENP1, BHLHE40, GFPT1, ECHDC3, SLC2A13, TRA2A, BRMS1L, DNTTIP1, MYORG, CD2BP2, KATNA1, ADAMTSL1,
HSBP1L1, IRS1, AMD1, FGFR2, DCTD, THRSP, GCKR, UBE2H, NAA10, UBE2C, UBE2F, UBE2Z, UBE2S, UBE2T, NDUFA8, BIRC3, EIF6, ANKRD16, ANKRD12, SUSD1, HAUS7, HAUS2, TNFAIP6, DTX3L, SDCBP,
ANKRD34C, CSE1L, MARCKSL1, UNC45A, ARHGEF11, ARHGEF12, SCAF1, RBM7, RBM3, COA5, COA4, COA6, COA1, ARSA, CA6, UFC1, CYLD, ZNF185, ZNF181, ZNF180, ZNF236, ZNF235, TGFB1, MTERF3, MTERF4,
VAMP4, VAMP7, VAMP8, VRK1, VRK2, CRYL1, NR2C2, HSPH1, SLC23A3, GIMAP8, MYOM3, FBXO5, FBXO7, FBXO8, MYEF2, DNAJC1, CORO1C, MIDN, HECTD2, HECTD4, FLII, KCNMB3, PNCK, SIRT2, SIRT1,
SIRT7, SIRT5, KDM6A, MFAP3, MFAP1, GYPA, SNAP25, SNAP23, LITAF, SNAP29, SFXN5, SFXN2, SFXN1, CCT8, CCT4, CCT5, STAG3, SWI5, CIITA, ASPN, ASPH, ATN1, LRRC2, TOB1, TNIP2,
LBP, LBR, ACIN1, TSEN15, SNX7, SNX5, ORAI3, FABP7, FANCD2, MED15, MED16, MED18, HMGA1, SLC30A5, SLC30A7, SLC30A6, EML1, CHAC1, XKR9, SH3BGRL2, COPRS, FNDC7, OLFM2, DRAM2, RPL13A,
BCL7C, BCL7B, APEX1, KMT2A, RPP38, RO60, TCHHL1, NNT, RPP30, FDPS, DENND5B, DENND5A, TNC, LRG1, PML, ARMC1, MRM1, MLST8, CEP152, CHGA, NCBP1, NCBP2, PROCA1, NT5DC3, CBLB,
ZNF44, PNISR, LILRB5, NOL8, NOL6, OLIG2, OLIG3, YLPM1, C6orf52, DLD, NUDT2, COL16A1, MEF2B, MEF2A, LCORL, CFAP20, SLC16A3, SLC16A2, ARHGAP39, TAOK3, TTN, SLC15A1, SLC15A4, SLBP, HIF1A,
ABCF3, ABCF2, PJA1, PRKAB2, PRKAB1, PAX8, LRCH4, LRCH1, LRCH2, MBD3L1, PDE7B, ZNF106, RALGAPA1, RCSD1, PEX19, PEX10, PEX14, CALN1, CBARP, C19orf25, PLEKHJ1, RNF41, DCUN1D1, DCUN1D3, DCUN1D5,
IL17RD, IL17RA, RPS19BP1, LRRC57, CCDC146, CCDC149, CCDC148, MT-ATP8, FAM3A, OSBPL8, OSBPL9, OSBPL3, OSBPL7, ERMP1, CCBE1, ATPAF1, LARS2, ZNF75A, PSMC1, PSMC3, PSMC4, PSMC5, MARCHF1, CDKN2B, WT1,
HCCS, RIPOR1, ACCS, EHHADH, PID1, GSKIP, TIAM2, GFOD2, GFOD1, KATNAL1, ATG10, ATG13, ATG14, FRMD8, VSTM2L, GLCE, GSTM2, GSTM3, RCHY1, CPT1A, MCM5, DUSP14, DUSP16, DUSP10, MCM9,
EPC2, IFT25, CFAP276, DRC2, CCDC61, CCDC62, CCDC68, APLF, SLC25A42, SLC25A43, SLC25A45, OTULINL, ANKEF1, PDZD8, UST, CABLES2, SBNO2, SBNO1, RNF166, RNF169, ZBTB40, ZBTB41, ZBTB43, ZBTB44, ZBTB48,
TREX1, FDXR, MRPL55, MRPL51, MRPL52, MRPL53, IQCE, WDTC1, FDX1, DSTYK, NF2, NF1, ATXN7, ATXN2, ATXN1, MICALL1, PEAR1, MREG, EBAG9, EEFSEC, KPTN, MYBPC1, SPRY4, SLIRP, CCNB3,
TPD52, GBF1, BICC1, DDT, LAMC1, PCBD1, RIMBP2, PDRG1, EMC10, CASP3, CASP8, CASP9, AKT1, AKT3, SRP19, NCF2, UNC13B, OSGIN2, OSGIN1, HROB, MAP7D3, MAP7D2, CRACDL, IRAK4, SMARCD1,
SOX17, PDLIM5, MCCC2, ZDHHC5, ZDHHC9, HES6, CAPNS1, CDC123, DYNC2I1, GPR156, PPFIA3, SLC25A3, KPNB1, RTN2, RTN3, IER5, SLU7, ZNF462, HUWE1, PKP2, PKP1, BUD23, EYS, MIR4273, MBLAC2,
ATXN7L2, RAB1A, RAB1B, BORCS7, CATSPERQ, LSM7, DCBLD2, TPBG, MYRF, MIIP, RPAP1, NAXE, TMTC1, OCEL1, GAL, GAK, SUV39H2, CPNE3, SCO2, ZNF668, ZNF669, SLMAP, IFT74, SYDE1, MCEE,
PDIA6, PDIA5, PDIA4, TSG101, ATE1, C4orf46, FGL1, CXXC5, FIP1L1, HOMER2, THAP2, THAP3, THAP5, THAP6, THAP7, C3orf52, SCMH1, LACC1, TXNDC9, TXNDC2, TENT5A, PRMT9, PRMT7, PRMT5, TMEM176A,
DHDH, DHX57, NUP50, GCDH, PRICKLE1, PRICKLE2, PRICKLE3, PRICKLE4, CCNJL, SLC16A14, VEZT, HAVCR2, CREBL2, SMAP1, SMAP2, CYTIP, TMEM120B, THAP10, THAP11, NEK11, TYW2, FLYWCH2, TRIM33, TRIM35, ADM,
KALRN, JUNB, JUND, TANGO6, ATP5MJ, ASPDH, PTX3, ADISSP, N4BP1, N4BP2, HEATR4, HEATR3, HEATR1, FUCA2, IKBKE, DYRK1A, IMPA1, PLAGL2, METRNL, SERPINA10, H1-10, SDR9C7, H1-0, FIGNL1, COBL,
PNPT1, ALOX12, INPPL1, ALKBH4, COQ8B, ADCK1, PRPF39, ZNF207, ZNF205, IDH2, PASK, SIK3, SIK2, DUS3L, RAB9A, CUTC, TRO, TSPOAP1, POM121C, LRRC8D, LRRC8A, BMF, NPM3, NEK1, TMEM25,
AP5S1, VWA5B2, VTA1, PUS7L, BNIP2, NAB1, SKIDA1, WDR83, JAG1, AJUBA, USP28, DEPDC1B, USP21, ADAMTS6, CCSER2, ARHGEF3, CDH1, RFESD, C1orf52, C1orf50, PGBD1, ECSIT, SUPT6H, DOP1A, ZNF500,
ZNF503, NUAK1, NUAK2, KEAP1, TSLIG1, POLA2, POLA1, FBRSL1, MEGF9, ARK2N, ZBTB5, ZBTB4, GLCCI1, SLC6A1, SLC6A9, SLC6A8, FMNL2, MAPRE1, MAPRE2, NR1H4, OBI1, RNF216, MED28, MED21, MED20,
MED27, SEPTIN5, SEPTIN7, SEPTIN3, SEPTIN2, TRIAP1, PARP8, PARP2, MPST, ALDH7A1, LAX1, STAM2, ZCCHC9, ZCCHC2, TUT7, ARID3A, NECAB2, NECAB1, RAE1, NELL2, BTN3A3, ZNF740, ZNF749, YTHDC1, GCLM,
GRHL1, GCLC, WIPI2, NYAP2, ATP6V1D, ATP6V1F, ATP6V1A, DTL, RBM11, RBM19, SUCLA2, ZNF18, ZNF16, RRN3, NFE2L2, H2BW2, P3H1, ARAP2, ZC3H11A, CYB5R2, CYB5R1, MLLT10, BCAR1, CD99, CYB5R5,
SOX2, SOX4, LURAP1L, INHBB, MIMS1, STAU2, OSBPL1A, CRTC1, CRTC3, SDHAF3, SDHAF4, SMARCAD1, PRTFDC1, NUSAP1, PCOLCE2, NR1H3, BAZ1B, ABCC8, ABCC9, ABCC4, ZZEF1, PTMS, DNM2, MRPL58, ZNF282,
ZNF281, RCOR3, TIMM23, ELF1, ELF2, ELF4, MICOS13, SLFN11, CFL2, SLFN13, PLEKHG2, AIP, RNF17, RNF10, CAMK4, STK40, COL4A1, COX4I1, MCM10, LRGUK, SIX4, SIX1, UQCRC2, UQCRC1, RETSAT,
GGCT, KDM3B, EIF2B4, EIF2B5, MAB21L4, IFT140, TMEM144, TMEM141, RTKN2, FAM32A, ZMAT1, ZMAT2, ZMAT5, PSMA6, MBNL1, MBNL3, HABP4, NDRG2, NDRG3, NDRG4, SRSF5, SRSF4, SRSF1, SRSF3, SRSF9,
CISD2, CLNS1A, ZNF580, ZNF582, TIPARP, ZNF589, FHIP2A, ZNF329, SRM, EIF2AK1, TIMCC, TIMM17B, PIGG, PIGL, PIGO, NEMP1, PIGQ, PIGR, PIGX, NTRK3, SAP18, SWT1, NHP2, TMA7, TALDO1,
CRY1, MLH1, CRYZ, WEE2, AKAP5, AKAP7, EIF2A, UCK1, PHRF1, FSIP1, DNAJC5, DNAJC6, DNAJC7, DNAJC2, DNAJC3, RNF157, SPAG17, CDK5RAP3, PMPCA, NEO1, GUK1, TCP11L1, TCP11L2, ANGPT4, TAOK2,
SLC22A14, NSMCE1, SERGEF, TOP1MT, TANC1, CES1, CES2, SHC1, SMPDL3B, SELENOS, SMPDL3A, TRANK1, PKNOX1, PKNOX2, MED13L, VPS41, GMEB2, RRP36, SZRD1, BLMH, KLF17, GBE1, NDUFS2, NDUFS3, NDUFS4,
NDUFS8, ZRANB1, ATP9A, PCOLCE, NKX3-2, DNMT3B, AAK1, SNRPC, ZDHHC17, ZDHHC16, ZDHHC13, ESPL1, DDX49, ZNF174, ZNF175, DDX43, PTER, DDX47, DDX46, PTEN, ELAVL1, LSM14B, SPSB3, HINT2, HINT3,
MOSPD3, PLEKHO2, E2F4, ZDBF2, SNORA25, IZUMO4, ARFGAP3, RMC1, IFI27L2, ZNF436, TXLNA, FEZ2, ATP6AP2, ACOT8, ACOT9, ACOT7, RBBP9, RBBP8, RBM34, RBBP5, RBBP4, MIER2, TENT4A, LRBA, PPP2R5C,
LCMT1, HYI, THUMPD3, PXDNL, AFDN, MLLT1, MLLT3, SYNJ1, OAS3, CDC6, CDC7, TMEM98, TMEM97, KLHL38, PEX3, PEX5, PEX6, GNAI2, ACHE, RPS11, PLCXD2, TSSC4, EIPR1, RRAGA, RRAGC,
RRAGB, PTPRF, PTPRC, PTPRA, IFT27, RNASEH1, DMP1, RC3H1, RC3H2, ZFP28, DYNC2I2, EIF4A3, KCNC4, TLE1, ABITRAM, TFPT, CARINH, RIMOC1, FAAP20, LTBP1, CRAT, LRWD1, MBD1, MBD3, REXO2,
REXO4, SLC25A12, CCDC15, CCDC12, ZNF280D, STAR, COX6B2, CLDN2, IRF1, IRF8, SNX20, SNX27, RUNDC1, TRIM68, TRIM65, TRIM66, TRIT1, NRF1, LCAT, ARAP1, PPP1R42, PARK7, NXPE3, DMTF1, VIRMA,
TNFRSF1A, CHRD, WASL, INO80E, INO80C, CCNG1, CCNG2, GCAT, PDE9A, DAO, DAP, LRP12, BICD2, BBS7, AGL, AGK, PIK3CA, PPP4C, ZSWIM1, MAX, ERI3, CSDE1, COL1A1, HMCN1, UTP23,
CTH, VPS35L, RAB11FIP3, RAB11FIP2, AASS, CD44, CD47, FAR2, PAK5, PAK2, NUBP2, GAS1, SH3PXD2B, LYSMD2, CHPF2, LYSMD1, SMARCA2, SMARCA4, FYN, UNK, CUL9, CUL7, CUL1, CUL2, C11orf24,
ICOSLG, ANXA11, MRPL4, MRPL2, MRPL3, MRPL1, MRPL9, RTKN, CD79B, CBLN3, CERT1, GFUS, IDO1, CATSPER2, LRRC8C, CIAPIN1, PA2G4, TMA16, NR1I3, ULBP3, UQCC1, UQCC3, UQCC2, HOXC8, HOXC5,
RBMX2, POLR2G, POLR2C, POLR2B, POLR2I, ITFG2, PEX39, MSX1, SIN3B, SUMO1, TMCO6, MIB1, UACA, ZIC1, ING5, ING1, SGK1, ZNF638, PRSS12, MEX3B, UBLCP1, MTMR4, MTMR3, TACSTD2, DEPDC1,
DEPDC7, DEPDC5, SCYL3, STXBP1, STXBP3, STXBP4, ENY2, ICE1, CDK6, CDK7, CDK9, SUPT3H, PRKCD, RER1, SGSM2, MUL1, PPIL4, PPIL6, CCDC97, CCDC91, ZNF570, ZNF576, SETDB1, SETDB2, TOMM34,
GPATCH8, RPL13, RPL18, RPL19, PDZK1IP1, FAM162A, TOP3A, ILK, RABEP2, FAM174A, RB1CC1, GSE1, CGREF1, BRSK1, TLR4, TFE3, UBXN4, UBXN1, PLEKHA1, TFEC, BTBD8, BLTP1, ECI2, ECI1, SYVN1,
SSBP2, BCL10, AMZ2, ZNF776, ZNF773, L1CAM, SPRTN, MYH11, LEF1, MTFMT, NAA38, ATAD2B, PGF, PDE1C, DYM, SLC45A3, CGNL1, EID2, SF3A2, TIFA, ZNF25, ZNF24, ZNF20, ZNF22, BBS10,
RNPEP, RANBP9, TSPO, ARNT, HDGFL3, PODXL, CAPRIN2, CCNT2, GAREM1, RUNX2, SLC9A5, SLC9A1, ESR2, EARS2, TBX3, A2M, HNRNPA2B1, COG3, COG2, COG4, PCBP2, NHSL1, COP1, TRMT6, TRMT5,
SEMA3A, SEMA3C, ZNF251, ZNF250, ZNF256, C1QTNF6, CREB3L4, PLPP6, IWS1, PRR11, PRR14, FAAP24, C19orf47, TIMM13, TIMM10, C6orf118, RNF26, TAF8, CNOT1, MYO6, EAPP, SLC12A1, SLC12A8, LRRCC1, CCDC127,
CCDC126, CCDC125, CCDC120, ITPRID1, STK24, TCF25, KDM4A, CRACR2A, PSME1, GRHPR, ZMYND8, NARS2, NUP58, NUP42, MIS18BP1, NOP16, TIMM21, CDS1, CDS2, CDKN2C, THG1L, ZNF512B, GSS, ATP2B1, ATP2B3,
PPME1, CTNNBL1, HSF2BP, AASDHPPT, NFATC3, SORL1, POLD1, POLD2, POLD3, DLC1, NUB1, ID2, ID3, ID1, GLI3, GLI1, ORC5, ORC2, ORC1, DMKN, C2CD2, BARX2, SH2B3, SASH1, ALKBH5,
CYB5B, ESRP2, CHLSN, ZMPSTE24, MRPL37, MRPL34, MRPL38, THOC3, THOC2, THOC7, THOC6, THOC5, RNF103, RECQL5, RECQL4, GTSF1, GON7, NLK, NLN, PHLDB1, PHLDB3, MTMR10, BBX, POR, RBM41,
RBM45, PPM1F, PPM1E, PPM1D, PPM1B, PPM1L, CHEK1, GINS1, GINS4, ADPRM, ADI1, C3, RMND5A, SH3D19, AP3B1, AP3B2, PPP1CB, SANBR, HSDL2, SOCS5, SOCS4, SOCS7, IL1R2, ABHD15, ABHD11,
ARPC3, ARPC2, ERCC6L2, LAP3, RTL6, HIVEP1, HIVEP2, EOGT, STPG1, PGRMC2, PGRMC1, MINAR1, CMAS, SAMD12, SAMD10, POLR1G, ARHGAP17, ARHGAP15, ARHGAP10, STARD7, ARHGAP18, PTRHD1, TEDC1, HID1, DDX17,
ZNF124, VWCE, ARFIP2, TRIP11, DNAL4, DNAL1, ARMC12, CSTF2T, TERB2, MIGA1, GTF2E1, GTF2E2, MSH2, MGLL, MSH6, COPA, HAL, RAI14, PNPLA4, PNPLA8, PHTF2, CCDC102A, CCDC102B, HNRNPLL, FOXK2,
TMEM117, SLC35A5, SLC35A2, ASIC4, ABCB11, RBPMS, TOX4, TOX2, FYTTD1, TNPO1, METTL1, METTL4, METTL5, HCFC2, HCFC1, ASZ1, MINDY1, MINDY2, ZNF688, ZNF687, NCAPD2, CCDC88C, SRGAP1, SRGAP2, DLK1,
SMC3, SMC6, RCC1L, GRIPAP1, LTV1, TTC7B, HNF1B, HNF1A, ANKRD13D, PTK2B, MKLN1, TXNRD2, TXNRD3, DUSP18, CRYBG1, FAM107B, IQGAP1, IQGAP3, ZG16B, POU2F3, POU2F1, RNF187, RNF181, ZBTB20, ZBTB21,
ZBTB25, KIFAP3, CST3, SYT17, MBIP, STRN4, STRN3, MVB12A, COL13A1, GPSM2, CYCS, INTS14, STAC2, ANAPC15, MYC, TRMT1L, SPC24, TBC1D8, MRPS35, TBC1D2, MRPS31, HSPA12B, SNUPN, FRMD4A, FRMD4B,
LSM10, LSM11, PRPF38A, GATA2, GATA3, CCND1, CCND2, TAF13, TAF1A, ABR, TEP1, TEX261, TEX264, VSIG4, CSK, SH3BP2, CYB5D2, MAPK7, BCO2, PAF1, DTD1, AATF, LMTK1, MFSD8, ABHD14B,
INTS6L, MAGI1, GPBP1L1, BST2, SMTNL2, ZNF267, LY6K, TYW1, SPATA24, CYC1, SCAMP4, TSPAN2, TSPAN8, TSPAN9, ZNF446, ZNF449, L3MBTL2, SERAC1, BUD31, XKR4, HSP90AA1, SCP2, HJURP, DOK4, ARMC8,
ARMC9, ODAD2, ARMC3, ACTL6A, RANGRF, HSPA4, CEP83, TTK, SFT2D1, DAP3, TMEM192, FOXC1, SHROOM3, MIOX, SRPK1, SRPK2, RPN1, RPN2, ASB9, DMAC2, TMEM42, ZNF606, ZNF608, GCK, PRPF40B,
GPCPD1, SEPHS2, PRELID3B, DLST, PAXX, SNAPIN, PAPOLG, ZSCAN32, ZSCAN31, WDR62, ASRGL1, SKIC8, TONSL, USP48, VDAC3, VDAC2, MCM3AP, RPL26, RPL21, ATG7, ZUP1, MISO1, C3orf38, ACYP2, ACSL4,
ACSL5, AP1AR, NEURL4, DECR1, COMMD9, COMMD2, ZMYM2, ZMYM4, ANO1, ANO2, CHUK, ASH2L, RGMB, APOBEC3A, LPIN1, SLC1A1, SLC1A3, RSPH4A, MCUB, CCNL1, NOMO1, BAZ1A, ATRIP, GTF2IRD1, TBC1D32,
TRNAU1AP, TMEM126B, TAF9B, SF3B5, SF3B4, RLIM, EDRF1, ADD1, CWC22, C9orf40, CARNMT1, FMO3, CASZ1, JADE3, JADE2, JADE1, SHQ1, LSM3, TSEN2, STX10, STX17, STX16, MOSPD2, MOSPD1, DPP8,
DPP7, HS1BP3, TMIGD1, CEP164, BCAN, BCAM, CWF19L1, CWF19L2, DUSP6, RBL1, RBL2, MTF1, TMLHE, UFL1, CNP, SEMA4D, SP110, ACTA2, ZNF197, ZNF195, ZNF222, HOXC11, PLN, RTTN, OTUD3,
HTRA2, PEA15, BNC2, CRAMP1, RAD18, LINS1, TNNC1, LDB1, SPRY3, SEC62, HRNR, QTGAL, MYH6, MYH7, VGLL3, CADM4, VGLL4, MARF1, SATB2, PIP5K1C, PIP5K1A, PHF12, GPR34, SUGT1, ZC3HAV1,
SCEL, PTPDC1, NADK, PUS10, CTDSPL2, DIP2B, AHCYL2, STUB1, CAPN7, CAPN5, PRRC2C, CDV3, GRAMD2B, GRAMD2A, ZNF521, ZNF527, ZNF526, ZNF524, ZNF529, C1GALT1, PIM1, GORAB, FKBP4, FKBP5, FKBP7,
FKBP8, FKBP9, MAN2C1, LAT, ETAA1, RCAN3, BEND2, BEND3, YAP1, TUBGCP5, KIF13A, TGDS, HPS3, HPSE, ARID1B, YIPF1, YIPF3, YIPF2, YIPF4, YIPF6, SUDS3, LRRC75A, YPEL5, MRTFA, SAPCD2,
HAT1, PI4KB, OXSR1, RRS1, RPL10A, KY, USP5, KRABD5, LINGO2, PRPSAP2, NIN, MYO5B, FAM13B, FAM13C, DARS2, STAT4, STAT3, STAT1, BMPR1B, MT3, SUCLG2, ALDOC, ZNF79, ZNF71, ZNF77,
ZNF74, LNPK, ELFN2, FZR1, BET1L, BTBD9, BTBD6, NOM1, SPATS2, NFIB, ACAP3, SELENOT, NFIC, SELENOM, SELENOK, SELP
